Relations of Homo sapiens SPAG1 in curated interaction databases, through Pathway Commons

SPAG1 interacts with ATL3 (IntAct/BioGRID) [PMID 26496610]; BBX (IntAct/BioGRID) [PMID 27173435]; CDH1 (BioGRID) [PMID 25468996]; CFTR (IntAct) [PMID 36012204]; DDX39B (BioGRID) [PMID 32989256]; DNAAF10 (BioGRID) [PMID 28561026]; GNB1 (BioGRID) [PMID 16368546]; HRAS (BioGRID) [PMID 30639242]; HSP90AA1 (BioGRID) [PMID 35271311]; HSPA1A (BioGRID) [PMID 32687490, 33961781]; HSPA1B (BioGRID) [PMID 32687490, 33961781]; HSPA2 (BioGRID) [PMID 33961781]; HSPA7 (BioGRID) [PMID 32687490, 33961781]; KRAS (BioGRID) [PMID 30639242, 34079125]; LDHD (IntAct/BioGRID) [PMID 26496610]; MAGEA1 (IntAct/BioGRID) [PMID 26186194, 28514442, 33961781]; NOPCHAP1 (IntAct/BioGRID) [PMID 27173435]; PCNA (BioGRID) [PMID 20849852]; PLD2 (BioGRID) [PMID 35007762]; PPP1CC (BioGRID) [PMID 30344098]; PRKCA (BioGRID/HPRD) [PMID 11517287]; PRPF38A (IntAct/BioGRID) [PMID 27173435]; RAB35 (BioGRID) [PMID 34079125]; RDX (BioGRID) [PMID 33961781]; RHOB (BioGRID) [PMID 34079125].
SPAG1 interacts with S100A6 (BioGRID) [PMID 33961781]; SSR3 (IntAct/BioGRID) [PMID 30021884]; UBC (BioGRID) [PMID 23314748]; WDR72 (BioGRID) [PMID 33961781].
SPAG1 is in a complex with DNAAF2 (IntAct/CORUM) [PMID 14681455, 29358401, 29844425]; DNAAF5 (CORUM) [PMID 29358401]; PIH1D2 (IntAct) [PMID 14681455, 29844425, 31738558]; RUVBL1 (IntAct) [PMID 14681455, 29844425, 31738558]; RUVBL2 (IntAct) [PMID 14681455, 29844425, 31738558].